Organism: Homo sapiens
Source: Harmonizome dataset GeneRIF Biological Term Annotations
Set type: biological term
Association: gene-biological term associations from literature-supported statements describing functions of genes
Measurement: association by literature curation

Genes (2678):
MIR7-1, PPP3R1, HLA-DQB1, MME, SMPDL3A, GH1, H2AX, ATMIN, MRC1, HMGA1, SYMPK, MED1, PTPN12, PRKCD, MIR99A, PRKCSH, MALT1, PPP2R5A, CLU, TMPRSS11E, PIN1, RETN, ABI3BP, TGFB1I1, RANBP2,
POR, KDM6B, NEDD8, MIR19B1, MIR98, NRN1L, GRHL2, UBE2G2, H3-3A, ACP5, TSC22D3, VRK2, P2RY2, TCEAL7, EGFR, SH3PXD2A, SQSTM1, PLA2G3, MYL7, PFN1, PPP1R8, KAT2B, UNC93B1, CAVIN1, ACOD1,
JAG1, TNFRSF8, PORCN, PECAM1, PACSIN1, PPP2CA, SLC39A4, ACBD3, LGR5, CLIC4, BRIP1, TMCO1, SORT1, TSC22D1, TES, OPRM1, CCNA2, MST1R, DIS3L2, AHR, MIR24-2, TXNDC5, BTG3, SEC61A1, HOXC9,
PDE5A, PRKAA1, KAT2A, DAPK1, HLA-DRB1, FN1, RAB8A, MAP2K3, TOX4, GAPDH, MIR34A, UBA2, HDGF, S100A4, KCNJ2, MAPK7, TWF1, FAM89B, HNRNPK, DST, CCNT1, COMMD1, ARF5, PAK5, EPHX2,
CSNK2A1, BID, IDH1, TAF15, AQP3, MSH2, PLA2G5, MICA, SHH, ZNF606, NFATC1, RAP1GAP, ATF6, PIK3R1, UBR5, KAT5, SERPINH1, PKD1, SERPINA1, TEAD4, SLAMF1, POU2F2, ELL, FANCC, LPAR1,
SORL1, CERT1, PIP5K1B, NAMPT, ARHGDIB, SRSF6, ATXN7, RPS6KA3, CRABP1, TOR1A, HSPB1, LTF, NME2, ILF3, MIR337, ATXN2L, SELENON, PTPN22, SH3BP2, TIMP2, DKK1, SCRIB, LEP, HELLS, CYP7B1,
HAS1, SERPINE1, MIR16-1, BTG2, GHRL, SIN3B, CEACAM1, FYN, RBX1, ELAVL4, PTHLH, JDP2, MCM2, ESR1, ARRDC3, CYP19A1, SDC2, DGCR8, AQP6, OSBPL8, PTGFR, KLF15, ABCA1, BBS4, PLTP,
MTERF1, MDH1, EIF5A, CD209, HTRA1, DNMT3B, EIF2A, TRPM2, WFS1, CCR2, PLCG1, IL24, AMOT, LATS1, UNG, CCNE1, ASF1B, CA9, PVR, TK2, DSG3, TSG101, EIF4G1, SLC39A1, CHMP2B,
ENTREP3, TRIM21, ENAH, SESN2, ADAMTS9, GADD45A, DPY30, MIR132, MIR335, PTGS2, NR1H2, TNFRSF4, TMPRSS11D, SETX, MAPKAP1, GPR183, GDAP1, CDK3, CCAR2, DES, RAMP3, ADORA2A, DUT, CDKN1A, IDH2,
DHPS, PSRC1, NUTM1, IFNAR1, MIR21, TP53, GSK3B, MAPK8, SMURF2, IL7, APBA2, IL15, KIF11, PRMT6, NLRP1, SIGMAR1, SLC19A2, STAT2, TNFRSF10A, IL1B, PDPN, TFDP1, RPA2, MX1, FES,
VIPR1, HSPD1, PRMT1, MFAP2, ZNF224, PRLR, LIMK1, PPHLN1, NMI, WWTR1, MIR106B, CHI3L1, MIR25, HINT1, SPTA1, SCGB1A1, COL4A1, RNF6, SF3B4, MYH11, TNFRSF1A, ZNF622, NPPB, PPL, SUPT5H,
JAKMIP1, UBE2D1, MYD88, IL18, IL13, DAPK3, SNCAIP, HOMER3, RUNX1, CUL3, SOCS1, CHCHD2, ULK1, DDX39B, SOX9, MRTFA, SPRY1, LRP1, CACYBP, SPTAN1, FCRL4, S100A9, RCAN1, RPS9, KCNH1,
CCDC6, SLC12A2, CYP1A1, APAF1, GCKR, F7, SNCA, PRKN, RAP1A, CDK4, USP30, RBM3, U2AF2, PAWR, CEACAM5, GRINA, ADARB1, MIR30A, NFATC2, AIFM2, CSF1, IREB2, GSTP1, ITGB2, SLC6A4,
MUC2, ABCC4, CTCF, PDLIM2, IGF2BP2, NFKB1, FXYD3, ADAM10, RPA1, DUSP6, ARF6, HAS2, SIRPA, CTNNAL1, HRAS, MIR214, MIR222, SYT13, AP3D1, SLC6A3, DHFR, MIR2909, VAMP1, PLK3, UBE3A,
INF2, MIR224, PLAUR, DVL1, SFRP1, PXN, DCLRE1B, NLRX1, PDIA5, SFRP4, TRA2B, TLR8, TRAF2, DDX53, MYO3A, CD55, PYCARD, MIR125B1, ALYREF, EPCAM, CTSK, CD36, WDR82, IL1RN, RIT1,
RUNX3, APBA3, LAMA5, EIF4EBP1, SNAP25, WNK4, MAVS, MMP9, ATF7IP, SLC30A7, FLVCR1, IGFBP6, SLC12A6, GPX4, RNF112, TERF2, PARK7, GSN, PDK1, CFLAR, TRAF3, RDH12, SMPD2, CCL20, STYXL1,
PRKAR1A, SPAG5, ZC3HAV1, PMAIP1, ITPA, MST1, CEBPA, PRKCZ, FPR2, BTG1, APOBEC3C, PML, CD83, FLNA, VPS35, ITGAL, RAPGEF1, SMN2, NPHS2, CSK, IKBKE, AGPS, HNRNPA2B1, ABCC10, ERBB2,
SERPINB4, AURKA, AURKAIP1, CIAO2A, TPD52, CDK1, SUV39H1, ACKR4, CDK9, MTF1, CCNC, ZNF540, CLN3, NGF, MKRN1, TGFBR2, CLTA, MMP13, FEZ1, SNAP23, LIN28B, OSBPL11, FGFR4, SKP2, TRIM31,
PAOX, KLRK1, ACLY, SNAI2, F3, DVL3, UBE2I, ZAP70, SGMS2, PRRG2, MIR9-1, PCSK5, KRT14, MYBL2, STAMBP, SPTBN2, SLC45A3, AEBP1, SPHK1, ROCK1, DLG1, HLA-G, U2AF1, TAF4, WFDC2,
CDK2, PRDX2, SRFBP1, CCL19, BAX, CDK7, ZFHX3, CSNK1E, GPSM1, CCR5, TCEA2, PCSK9, IFITM1, TGIF1, TRIM32, CNOT6L, MMACHC, NF2, NPM1, AATF, HLA-DMB, TYMS, RALBP1, NOS1AP, EIF2AK2,
PDCD1, MIR18A, NCF1C, PPP1R1B, OGG1, PPID, DFFB, WNT9A, TGFA, STAMBPL1, PTTG1, DCSTAMP, SLC36A1, ATP7B, CGA, CD247, MVP, CCNB1, PRKD2, SGMS1, TACC3, POLQ, BCHE, PLD1, TLR3,
NEK1, MTOR, HSP90B1, CFH, HAVCR1, PLIN3, MED25, TRIM27, WT1, NOS3, S1PR1, GCH1, PPM1D, FEM1B, PI3, AGR2, ARHGAP24, EPM2A, GSTM1, CRTC1, MAPK14, PTEN, CNR1, EP400, G3BP2,
MAZ, THPO, HGFAC, MIR7-3, CLEC9A, KIR2DS2, MCL1, PRKAA2, BMI1, HSD11B2, SENP6, APLNR, POSTN, PPARG, LOXL2, KIN, OAZ1, MCM3, INHBA, IP6K1, EDNRB, TMBIM6, MGMT, ATRX, CDC25B,
IL4, RND3, PSAT1, COPS5, LORICRIN, RYR1, HBA1, ALK, ANXA6, RASL10B, IDE, DMTF1, CD24, RAN, FKBP1A, DYNLT1, GPSM2, AIPL1, HP, TXNRD2, TK1, HRK, CDH3, PPARD, GGA3,
CANX, ID1, SOD3, ITFG1, MXD3, PCM1, SERPINA3, BSG, TGFB3, MIB1, SIRT4, NAA25, CYCS, TBXA2R, KIF2C, NME1, PIKFYVE, PTPN11, UBR4, GEM, TLK1, KSR2, DNAJB1, ZNF367, SUN1,
NAA20, SCN1A, TOPBP1, TOPORS, WDR36, MRC2, HNRNPH1, NDRG1, AQP5, CAMLG, CYP3A5, OSBPL1A, SLC26A4, SETD6, SLC1A2, HMMR, MFN1, S100A13, CAPRIN1, AGFG1, KCTD5, ACTR2, KLRG1, GABRG2, ACTA1,
GNA15, NANOGP8, OPA3, SMPD4, TRPC3, GBF1, TLR9, HRH2, AMER1, VAMP3, GHRH, SULT1E1, CCHCR1, CD38, SLC38A1, PABPC1, SOD1, HSD11B1, FCGR2A, VHL, MECP2, AR, MET, LIMS1, IGF2,
TFAP2A, RLBP1, SERPINB3, RANBP9, PRKACA, KLF2, MUC5AC, PIAS4, CCND3, PDCD6, FGF2, IRF3, CNN3, SNAPIN, PTAFR, TNS2, MYH9, MOV10, SRPK1, USP19, HYAL3, NOP53, CHEK2, PAAF1, DDX5,
KIF5B, RALGPS1, IL6, PGRMC1, DNAJB6, ANXA10, SFPQ, CD46, ILF2, IL17A, STRA6, ZBTB16, FZD4, SFRP2, SCARB2, RAE1, KEAP1, ALKBH2, TLR7, S1PR3, INS, GRB2, PEA15, MAP3K15, CCN6,
PRKCG, DIDO1, MCFD2, NOX3, CDC27, ACER2, MARCHF5, SCN3B, IFIT1, ITGAE, MIR17, ZFP36, MIR125B2, WASF1, CHKA, TRIP10, MBL2, PRG4, NKX3-1, RAD52, JAK2, GBP2, EIF6, PPP1R1A, AQP2,
VAV1, PLCD1, AKR1B1, SOX5, PDGFRA, NEDD9, KDM1A, CDK2AP1, STING1, PTGES3, SLC25A27, FLOT1, ABCC6, RAF1, EFNB2, F2RL1, CDH1, CLCN3, NOVA1, SUMO1, ARHGEF6, SSX1, FH, MYO1B, IKZF1,
INTS6, LCK, PRKDC, NAPRT, SOAT2, DRD3, KCNK2, BMP4, KAT7, ADRB2, CRTC2, AQP4, RGS9, CAMK2G, CXCL13, PAK6, NUAK2, MSL3, HGF, BMP7, MIR223, TP53BP2, TYK2, ACE, KIF15,
SASH1, DAXX, GBP1, XPC, HYAL1, MIR181A2, S100B, ACSL5, AXIN2, LOX, ZBTB4, DNMT3L, NEU3, HMBS, GLRX, HAMP, PSMF1, FOXA1, SHANK3, NOD2, NGFR, GPR37, BCAT1, MIR330, STAT3,
NUPR1, PDZK1, GAST, RTRAF, FAT1, INPP5K, CACNA2D1, NACC1, SPHK2, SUPT6H, TRPA1, ANXA5, PDCL, TRAF4, HPSE, WWOX, SMARCC2, GNAL, WFDC1, MTM1, SNAI1, FMR1, AAGAB, POU2F1, SYNPO2,
CADPS2, TP73, FOXP3, PSCA, MIR301A, FHL1, HAP1, CTNS, PCBP2, MIR33A, HSPA1A, ACKR1, TRIM5, BIRC8, HMGN1, IL12B, SLC2A1, GREM1, UBA7, OSM, DISC1, KLK2, GPX8, TMEM59, DRD2,
TRIM63, CXCR2, JUND, RPS3, GP1BA, ERRFI1, ALDH4A1, TP53BP1, CTSD, NPBWR1, USP7, FABP4, USP14, MEIS1, ARID1A, BARD1, UBE2N, MYH10, VIP, SV2A, RPS6KB1, MAP4K4, ATG5, DDX3X, NCR3,
EGR1, COMT, DIPK2A, BIK, BIRC2, DHCR24, FEN1, LCAT, RELA, REV3L, PPP1R13L, IRF1, FLOT2, DOCK7, RLIM, YWHAE, PLA2G6, DFFA, MTPAP, AGO2, EIF2B4, BHLHE40, EGF, CD80, LMNB1,
SREBF2, MAGEC1, MATR3, APLF, C4A, CXADR, SPTB, PDGFRB, SS18, GATA2, EPB41L4B, SELP, ST3GAL5, CLDN2, CXCR3, PIK3CG, FURIN, RCC1, PNKP, LMO4, SYK, OSBPL2, FXN, IL2RA, STX6,
PPP1CB, SLIT2, SOD2, AKR1B10, HINT3, GRIN1, UGT1A1, ATG3, FBXO11, PARG, KLK13, CHFR, GNAI3, CSTF3, MIR144, CLEC4M, SPRR2A, ATL1, CYP2E1, PRDX1, MAP2K4, ZIC3, DNM1L, HNRNPA1, PSIP1,
LGALS3, PPIA, PRKCQ, GPR65, MIR652, SENP1, HNRNPL, NCOA1, ERCC8, PCIF1, PKHD1L1, ALOX5, HTR2C, PDCD4, GHR, TLR2, GRIN2B, CASR, PTK6, PKM, GPAM, GPX1, SOCS3, SLC7A1, CDH13,
CCN4, IRF6, FCGR3A, AIP, CSE1L, SCN5A, RMDN3, C3, MAD1L1, AICDA, SMARCA5, SSB, DPP9, S100G, MEF2A, FBXO32, ADGRE2, DIAPH3, PHLPP1, PPP1R15A, PLCD4, F2R, TF, IPMK, SCN9A,
SIK2, IFNLR1, ABCC3, HMGB2, PAX3, RET, SDC1, SMN1, LRIG1, RSAD2, ADAM12, APOBEC3G, TFR2, IL2, GIT1, CDC25C, VKORC1, ITGB6, MUTYH, ESRRA, FKBP1B, SRPK2, ARHGAP32, PRPF19, KPNB1,
ATP2C2, BIRC7, NQO1, SUN2, GNRHR, NRBP1, BCL10, KDM3A, PRG2, MIF, BDKRB1, CYP24A1, GLRX3, MYL2, GPI, CD47, KLHL1, MIR145, HERC5, COPA, FGFR2, TBC1D8, CPSF2, CD81, KDR,
CTSL, SLC30A4, PRNP, ATP1B2, NUP214, NPC1, PLEK, PCLAF, REL, DKC1, FUS, EEF1A2, IFNG, PIAS3, NIPA1, GTF2A1L, SCO1, MAP2K2, MCRS1, SP100, VPS39, HAS3, GRN, WWP2, XPO1,
INSC, G3BP1, FOXO3, MTR, GPC1, ECPAS, MLLT3, NUCLEOLIN, IL1A, GSDME, CXCR4, LONP1, CD274, ITGA4, GCNT1, MAPK15, ITGA9, CD82, SIRT6, ITGAV, CRKL, PTPN1, DTNBP1, KIF18A, PLIN2,
CD300C, NPHS1, PRRG4, ACKR3, CCL21, FOXM1, COL5A1, NBN, NUP153, SERF1A, SULT1A1, BMPR1A, IRS1, MYCN, HSPB2, CLEC7A, EHF, RECK, APLN, DDX6, ILK, CNGA3, MEFV, ELAVL1, HUWE1,
ECT2, GRK5, DAP, DYSF, CYREN, EPO, ROCK2, HEXIM1, GZMB, NFYA, SBDS, EFNB1, NHERF1, SKIL, KTN1, MIR205, ACTN2, IGFBP3, SOX4, NOSTRIN, KIT, ARHGAP31, VAPA, DEK, CPM,
PCBP1, RARB, TRAP1, TFF3, SCARA3, XIAP, LPAR2, NRDC, SLC5A6, SETD7, MBD1, EPAS1, APC, ATG16L1, LZTFL1, TRPV4, ANTXR2, NSD3, CCDC110, OLA1, SIRT7, WASF2, CFL1, CREBBP, MIDN,
VOPP1, TRPV2, NEIL3, COIL, MKI67, CEBPB, SMAD3, HRH4, SFRP5, AGTR1, SLC22A11, KLF11, PAPSS1, FAM161A, MAGI2, MMP2, CCN2, IL3, VRK1, OTUB2, SIAH1, MMP1, OPTN, INSR, GABRR1,
TARDBP, MIR155, ACP3, COL1A1, REST, BAG1, IGF1, KCNB1, CBL, SLC24A2, RAD51, CAPN2, AUP1, DVL2, DIPK2B, MRE11, TP63, NR3C1, RCAN3, NF1, PPP1R14B, SLBP, IRF9, ZNF395, KMT2E,
BCL6, APP, SLC29A3, SLC9A4, RB1CC1, NELFA, SEPTIN9, STARD10, GIPR, TMEM43, CCL26, TRPV1, CCNG2, KAT6A, NR0B2, NFS1, SERF2, CA2, PTGDR2, TNFSF12, C1QBP, MIR146A, SP3, AZIN1, WAS,
ST7, CERS6, EGLN2, AGPAT2, NSUN2, APPL1, MSX2, GPR34, PPP1R12A, PPP4C, SLC30A9, TRAF6, PPFIBP1, CASP8, BCL2L11, VCP, GJB2, TRIM39-RPP21, MIR192, NCR3LG1, TXNDC17, ARID3A, MYB, SYNJ1, PRKD3,
CAV1, FCGR2B, FUT1, APOA5, SNRPB, SCNN1A, SIRT1, CHEK1, APBA1, MIRLET7A1, PAK4, AKAP12, IDO1, KCNH2, EPX, SHBG, DGKH, CETN2, PLA2G12A, DCK, KIF7, MSL2, ASF1A, RUNX1T1, TIRAP,
ZDHHC20, VTN, RPL29, PCGF2, MIR139, INSIG1, CYP26A1, MIR193A, MAGEL2, RB1, FTO, SBK1, RAD51C, SAMHD1, FHIT, TNFRSF10B, GNAS, CXCL10, CCND2, MSX1, NDUFA13, SMARCA4, PHYHIP, HSPA5, ATP5MK,
ZNF57, ADIPOQ, XBP1, ZNF649, LMNA, NODAL, GOLPH3, OPLAH, ADORA2B, SOAT1, NOX4, SHOX, TGFBR1, ADM, ATP2A3, CUX1, TNF, ACTB, BNIPL, CDKN1C, VCL, RIPK1, MAP3K5, ATG12, FANCD2,
AMHR2, DACT1, TGM2, AKAP4, MAP3K11, TSPAN32, LYST, NR0B1, NCOA3, HCFC1, SMARCA2, SEMA3A, CRABP2, MIR7-2, SLX4, DUSP12, RBL2, SLC18A2, ERLEC1, NEWENTRY, PTPN6, HNRNPU, VAMP7, MIR147B, FOLH1,
GPX2, IKBKB, MIA, MKNK1, HCAR2, DCUN1D1, DHX9, MIR33B, BAIAP2, DTL, PTPN13, FMNL2, FIS1, CUL4A, CDK6, LSM11, HTN3, CCND1, AGTRAP, EIF3A, HABP4, KRT8, NAA10, GNRH1, ZMPSTE24,
NOX1, SCN8A, BRD7, EGLN1, SPTBN1, GTF2I, PI4KA, MTCH2, HOXB4, EIF1AD, GSK3A, NDEL1, KCNA5, BAG3, DPP4, SPAST, MMP25, HNF4A, RABIF, MAPK9, ABCC2, PEX11B, OCLN, DNMT1, FNBP1,
E2F4, NR4A3, CDKN2A, KCNK9, CIP2A, SMAD2, ORAI1, GLP2R, UBC, ZMAT3, AREG, SCD, TCN2, SLC19A1, ST8SIA1, GDF11, BCLAF1, TXN, EPHA5, MCOLN3, LRRC15, EIF2S1, BECN1, NSMF, AADAC,
LTBR, XPA, PDS5A, KPNA2, OCRL, HTATSF1, CRHR1, GRM3, CDH11, RNASEL, DLG3, MED19, FANCI, GJA1, ARFGEF1, SELENOK, MMP14, FIP1L1, ITSN2, AP2M1, SLC30A5, S100P, RPS6KA1, RPAP1, NNMT,
CAV3, FADD, WDHD1, RILP, BRMS1, PROM1, DYNC1H1, RAB5A, ARID1B, ATP6AP2, PLCB1, ANAPC5, NPC2, KCNMB4, CD59, NAT10, HCAR3, MAPT, MAPK3, PTPRC, SMARCE1, WLS, SMARCC1, CDCP1, FOXO1,
AQP9, YBX1, HIP1, CTNND1, NEK6, TWIST1, PBRM1, XYLT2, HSD17B10, SNRPA, SH3GL1, ITGA3, ATP1A1, AFDN, PRDM1, CLDN1, DLC1, NPM3, KMT5B, NEK9, MIR23A, DNMT3A, EP300, NR6A1, TSC1,
TEAD1, PDGFB, TLK2, SULF1, APPBP2, MIR378A, ZBTB3, PROCR, VN1R17P, FBXO25, TRRAP, STAT6, SOX2, PITX2, IFITM3, NONO, SMAD4, NDUFS1, MUL1, HDAC6, FGF7, HIF1A, NEU1, NOTCH3, CAMP,
SLC22A3, PAK1, TRIM28, MIR196B, TREX2, MT1A, SNTB1, DMD, TSHR, SLC22A5, TOP1, FAP, EIF4E, FASLG, PBX4, RCAN2, TCF3, ABCB4, NRF1, CD74, KRAS, OPA1, PNPLA2, YWHAZ, CD37,
NDRG2, CCDC28B, RAPGEF3, SCARB1, TAB2, NCR2, SELL, PIM1, KLHL31, CALCR, PPP1CC, ERVW-1, MIR32, PRKRA, RNF2, STUB1, CD40LG, CNOT8, MED29, ADAM15, ADGRL1, SERPINB1, CUL1, MITF, BMP6,
RRM2, DCLRE1A, ATXN3, GNRH2, DEFA5, SLCO1B3, SMARCAL1, YPEL3, RTN4, TXNDC12, TAGLN, BRCA1, INPP5D, SLC30A6, SRPX2, SFTPC, CFAP91, ADAP1, PRKD1, SH3KBP1, GDF15, CYLD, KAZN, ALDH3A1, NHERF2,
CMTM8, ATXN2, TARBP2, IL33, HMGB1, PDGFA, P2RX7, EWSR1, IGFBP5, TGFB2, PARVA, REM1, NMNAT2, PLA2R1, FCER2, OLR1, AJAP1, AIF1L, MIR100, USP8, UNC45A, FOXL2, CTDSPL, CREB1, TMPRSS13,
ATG12P1, TFRC, RUVBL2, FASN, JUN, STARD4, EPB41L3, GCLM, VPS28, GRK2, LSINCT5, TIMP1, MIR27A, BBC3, FLII, MTA1, AIM2, EIF4A1, MTMR6, CXCL16, ABCA7, CREG1, CCR6, HLA-A, GADD45G,
CTSZ, ARHGEF25, SMAD7, ERBB3, THBS1, MIR19A, CREB3, RNF4, HMGA2, ATOH1, WNT5A, NMRAL1, TFAP2C, HFE, ABCG1, SMARCB1, CD44, SMO, STAM, VPS41, INPPL1, MPO, IL20, NCAM1, MYO1A,
PRKCE, UBQLN4, MCF2, GFER, DTNA, CIT, PINK1, EAPP, CREBZF, HTRA2, ETS1, TPT1, NTRK1, LGALS8, MAGEA2, SLC4A4, GTF2H2, MT-ND1, RAB27B, SPOP, SDHA, COX19, SELE, RAB1B, MORC3,
HLTF, HMOX2, HLA-C, DCP2, CAMKK2, IRF8, MIR26A1, CYP3A4, SLC16A1, LANCL2, OLIG2, CTPS2, SPINK1, ABCC1, IL2RB, PPM1F, IRF7, NDFIP1, GEMIN5, KAT8, MIR130A, NPHP1, PHLDA3, IRF5, LIPG,
B2M, PLG, GPLD1, RHOB, HPRT1, SMG1, IL10, GAN, ADAR, TCL1A, MGAT5B, ACAT1, MTDH, AAAS, CSH1, EPOR, CES1, CLCN5, TIGAR, PRDX3, ABL2, SLC7A11, TLX1, ITM2B, SLC39A14,
PIP4K2B, SYT1, PLAG1, POLB, LYPLA1, RBM42, CTBP2, KDM5C, G6PD, ACTN4, PRPF40A, BDNF, YY2, ITGB4, NDUFS4, S1PR2, PUM2, CDH2, SH3GL2, IFNL2, TERT, IRF4, BGLAP, APEX1, ENTPD1,
ZBTB7A, MAP1LC3B, ENOX2, MVK, CXCR5, EDNRA, UBE2V2, PARP1, ADGRE5, PTK2, DYNLL1, ADAM17, AIMP1, DMP1, GPRASP3, IL12RB2, FKBPL, SDHB, GPER1, MIR15B, MBNL1, MLH1, DMPK, PRODH, CRP,
CD19, NUP98, ARF1, ICAM1, LMAN1, MAP2K6, AIRE, CALCRL, MSRA, JUP, DDX11, PPP1R10, NCBP1, MED28, SLC31A1, ACTR3, MDM4, CDC34, ARF4, FAS, ERCC6, COL7A1, RNF168, ARRDC4, ROMO1,
MAP6, MALAT1, APOBEC3H, NR1D1, CLEC1B, MYC, CSNK1A1, KLHL24, CST3, ODC1, EXOG, ALDOB, KCNQ4, PRKAG2, NR1H4, F9, SMOX, SRI, WRN, PLA2G4A, ELN, EVI5, SRA1, STAU1, MTNR1B,
BTRC, CALM1, DEFA1, COTL1, BANP, LSM10, VCAM1, SRR, VDR, ANGPT2, DUSP1, IFNGR1, ANXA2, UBA1, ERO1A, NTRK2, DPP8, RTN4R, EIF2AK3, ALKBH5, TIMP3, ACVR2B, GFAP, PSEN1, GPAT3,
CLIC3, PPP1R9B, ATP5IF1, PRKAB1, SAMD9, F12, SAP30BP, FLCN, NCK1, E2F1, SLC16A2, SLA, CPT1C, RNF144B, PDIA2, MAP3K20, ARIH1, CCL15, RNF8, IL21, SELENOH, CD93, FBXW7, ENO1, CSNK2B,
DDC, ENTPD5, TOB2, BRAF, ID2, CTAG1B, LPAR3, RNF7, SIRT3, MIR199A1, ABL1, MIR190A, MYO1C, GCLC, CASQ2, SPRY2, FBXL5, SIX1, MIR185, MIR20A, UQCC3, TNFSF10, TICAM1, NCSTN, PPP3CC,
NXF1, KRIT1, RAC1, DSPP, LRPPRC, NRP1, PPP1CA, TRPM8, STK11, PDCD6IP, CTH, PTPA, USP12, KCNMA1, MIR194-2, SCN3A, CKAP4, APTX, SSRP1, TIPIN, TADA3, MAP3K8, NRN1, CAPN1, EEF2K,
SLC1A1, ELOB, ERBB4, GSTT1, CIITA, ATF5, MCPH1, GPM6B, SLU7, THEM4, DIABLO, PKD2, RGS2, SEPTIN4, CRYAB, CYTIP, RXRA, ABCE1, ALB, PAEP, HK1, EGFL7, STX1A, ERLIN2, SLC34A2,
ALDH1L1, GAD1, PPARGC1A, MMP7, SEC61B, FLVCR2, EPS8, NFE2L2, ACSL3, TANK, MIR133B, PLK1, SHC1, S100A6, CYBB, KISS1, MDFIC, SECISBP2, SRSF3, STIM2, AURKB, IGF1R, HMOX1, LMBR1L, HNRNPC,
RICTOR, PNN, EGLN3, MCM7, PRKCA, FZD7, DCTN1, SLC5A5, HES1, MICB, FBL, KDM2B, RBM4, BRCC3, VDAC1, TIA1, DPYSL2, FER, PARP3, PRMT3, BACH1, CEACAM6, TNFSF11, PDIA3, HSPG2,
LHX3, ANGPT1, MAGI1, MMP3, CDKN1B, NPR2, CXCL17, ATM, FAAH, CACUL1, IL22, PTP4A3, RIGI, CD34, KMT5C, IL32, B3GAT1, BORA, CDC42BPA, ATG4D, FCN1, YWHAB, BRD4, C19orf33, TGFB1,
TOP2A, XRCC1, FBN1, EMD, CBFB, TPX2, DDB2, PRKG1, TLR4, SCP2, AIFM1, HLCS, SLC9A5, SLC22A2, ATOX1, NR1H3, SLC15A1, GPC3, PANX1, MIR210, TESK1, AKT1, TSPO, MAPK1, IFNB1,
WWC1, CEP55, DBT, ESR2, C2CD4B, SMURF1, KCNS3, BIRC3, SLC3A1, SREBF1, CD4, RECQL4, MDM2, IKBKG, MIR126, COL2A1, RHEB, SF3B2, TNFRSF1B, API5, MUC4, PA2G4, DNAJC2, GNAI1, PIK3CA,
YY1, BCR, ELOC, PTBP1, ZBTB1, RNASE3, REN, C2CD4A, ITGB7, SAT1, MIR194-1, VSNL1, LRRK2, CD86, PLAT, PLEKHF2, CHGA, CBR3, LY96, PTPN2, PPARA, CDC25A, AMH, GNL3, TRPC1,
CACNA1C, MAP3K7, NEO1, NANOG, LSM1, AGTR2, MS4A1, KCNN4, CASP3, SLC9A3, ATP6V0C, PILRA, ITGB1, GUCY1A2, CD1E, NDRG4, DSG2, FAR1, CD40, DROSHA, BLM, UBTD2, HTR2A, ZDHHC2, STMN1,
LRPAP1, AQP1, HOOK3, CIAO1, FERMT2, TXNIP, ABCC5, ANG, SERPINB5, PPP1R13B, SGK1, IFIT5, NEFH, COL16A1, MIR143, TNKS2, MIR27B, TLR5, EZR, RAB27A, ACOT7, MYCBP, RTEL1, XRCC5, MIR203A,
APOH, ICOSLG, CASP9, HTATIP2, PEBP4, PRF1, ACE2, NXF5, FOXA2, BEST1, GATA6, ITGA2B, PALB2, PLD2, MSN, CPT2, NPR1, NRG1, MIR29A, TDP1, IFI16, ROBO4, CTNNB1, VEGFA, CTTN,
CHERP, F2, HSF1, POU5F1, RABAC1, DBNL, RYR2, PROC, PAX5, NOTCH1, SLC13A3, CCM2, NPY, TAB1, FABP5, TNFRSF11B, NUDT1, EZH2, DCXR, CYGB, DGKZ, PTK7, CDC42, MFN2, LPL,
STIM1, EDN1, AGO1, PCNA, FAF2, RAD9A, TJP1, LSR, PAK2, RTN1, STX4, SIN3A, PRL, SULF2, ITGA6, VIM, DIAPH1, CREM, GZMM, ATR, TERC, LIMA1, HNF1A, MAP2K1, HSPA2,
HBEGF, ARRB1, CES2, TSC2, AGRN, TTF1, LIF, ALDH1A3, MIR101-1, BLVRA, CHRNA5, E2F3, GLP1R, RACGAP1, CDX2, H2AC21, BLMH, DPT, HDAC3, LIN28A, LTBP4, PON2, SLC9A1, PLEKHG2, RELB,
SKP1, KLF6, TFE3, TGFBI, GOLGA1, IPO13, ADCYAP1R1, DACH1, DDIT4, ST14, CD160, HDAC2, GRK3, MEN1, TPPP, MIR195, RNF20, SDC4, MIR221, FTL, MIR372, CRK, PPP1R18, LGI4, NUB1,
PSME3, MAPK6, RACK1, ABCG2, GTF2B, RARA, PRPF8, COPS2, BCL2L1, GLTP, NEU4, AGT, ERN1, TRPM4, PHPT1, OTUB1, F8, CX3CR1, NR4A2, HSP90AB1, SIVA1, WNT3A, ANXA1, SRRT, PRKCB,
FST, RBL1, TRPC5, MIR181A1, CLDN11, FCGR1A, PPM1B, PHB1, KL, TRPC6, FERMT1, MUC13, ICAM2, SP110, SRC, ING2, UMOD, ABCB1, STAT1, GNAQ, FTH1, FTMT, VASP, ZEB1, CCL18,
ATP13A2, SET, TNFSF13, POLR3H, ARL6IP5, ENDOG, TSLP, PNPT1, NUDC, FOXO4, NEIL1, HYPK, MIR571, RBBP4, RAB11A, NKX2-3, ATN1, HLA-B, CXCL9, RPRM, APOE, PRKCH, IFNL1, EEF1B2, E2F7,
MAP3K4, NOS2, NUP62, IFNA1, VANGL1, ATP1A2, TEAD3, CD14, STAT5A, MCM3AP, CBX7, YWHAG, SLC22A1, DGKD, PIP4P1, HTT, MIR375, MSH5, UHRF1, VASN, IL16, CXCL8, HRH1, PTK2B, CAPNS1,
PAFAH1B1, MYLK, IFNL3, IFI27, GKN1, MUC16, CGB3, LETM1, AGER, NELFE, MSL1, MDC1, CASP7, RBP1, PLSCR1, XDH, CUL5, CCL2, GNA12, WASHC2C, BANF1, PARL, UCP2, GCK, RANGAP1,
CD151, SH2B1, APOL1, CDC73, UBB, THRB, HAVCR2, ASB3, TGFBR3, RHBDL2, TNKS, LAPTM4B, POLR2A, GOLM1, SEMA6B, SIRT2, MIR92A1, PPFIA2, NDRG3, MIR96, IL22RA1, PRKACB, APBB1, CHUK, PHC1,
IGF2R, NUCKS1, RPSA, LBH, BCL3, MAP2K7, MT-CO2, RNF114, RAD50, CCS, SCYL1, SERPINB2, ERAP1, FLT4, IQGAP1, CRIPTO, BBS2, RAB6A, IL11, SERPINF1, HEPACAM, RXFP1, STX12, MAP3K1, APOA1,
HDAC7, SLCO2A1, FLI1, SALL2, CDKL5, G2E3, CIAO2B, CDKN2B, PDCD1LG2, CD320, ERGIC2, TNNI3, NCOA2, MYO7A, JAK1, SPP1, BMP1, HDAC1, PEBP1, SLC40A1, NAT1, ITGB3, BIRC5, CETP, ING1,
SNX33, DHRS4, SCO2, PPRC1, DEF6, EIF2AK4, EEF1A1, TNMD, STAU2, CSPG4, TP53INP1, BST2, HSPA9, CCL5, AOX1, KLF4, ELANE, TRPM1, BAK1, ZNF569, CYBA, NFKBIA, IKZF3, LDLR, HAX1,
GLA, CD9, ATF3, MIR23B, NTSR1, BHLHE41, GLI1, DDB1, MIR215, BACE1, PLAU, BCL2, PPP2R2B, FLT3, ANK3, MTUS1, PNPLA8, REEP3, GSS, MFAP5, TRDMT1, ALOX5AP, ANKHD1, ACO1, FERMT3,
ANO1, ANAPC7, IAPP, SRD5A2, APOC3, NINJ1, STH, TAP1, FGF9, FOS, MORF4L1, FMNL3, RAET1G, AZGP1, ZNF350, TNFRSF6B, TRPM3, MSTN, ASS1, PGR, KAT6B, BMPR1B, FSCN1, TXNRD1, KLHL20,
GRSF1, HSP90AA1, ZMYND11, UCHL1, EFNB3, MIR22, RAD23A, NOD1, DDIT3, IGFBP7, OLFM4, ZC3H12A, CXCL12, SLC28A2, CFTR, RARRES1, FGFR3, BDKRB2, KLK3, MIR1258, C1QA, FDFT1, SPINT1, ISG15, COL8A2,
CACNA1A, LPAR5, RHOA, AHSG, MUC1, STEAP2, DHRS2, ERG, ATP7A, CCL4, SPARC, ACHE, GRM1, SPECC1, TAF1, FLG, RUNX2, LDHA, ITGAM, DDX1, LSM14A, ONECUT1, PLA2G4C, GRM6, SP1,
PHB2, BRWD3, YAP1

Gene list: cellular
